microRNA set: GO0060023 soft palate development
Species: Homo sapiens
Database: miEAA, miRWalk GO mature

microRNAs (7):
hsa-miR-1180-3p, hsa-miR-128-3p, hsa-miR-148b-3p, hsa-miR-26b-5p, hsa-miR-339-5p, hsa-miR-484, hsa-miR-744-5p
